# absent malleus manubrium

Organism: Mus musculus
Source: Mouse Genome Informatics, Mammalian Phenotype annotations of single-gene genotypes

absence of the handle of the malleus

Genes whose perturbation gives this phenotype (2):
- Tshz1 (teashirt zinc finger family member 1): Tshz1<tm1Core>/Tshz1<tm1Core> PMID:17586487
- Far (first arch): Far/Far PMID:7440954

Identifier: MP:0008377
Synonyms: absent handle of malleus; absent malleal manubrium; absent malleus handle; absent manubrium mallei; absent manubrium of malleus
Parent terms: is a abnormal malleus manubrium morphology
